# ZNF682 (zinc finger protein 682)

Organism: Homo sapiens
Source: ChEA3 tissue library, circulatory
Content: genes co-expressed with the factor in samples of this tissue

Co-expressed genes (300):
GAPT, ELOCP33, SEC14L4, PTPRCAP, FCGR1A, GPR42, RP11-457M11.6, CD8B, CTD-3066C23.1, RP11-142L4.2, ZNF569, TEX14, GPR65, SLC18A2, APOBEC3G, RHCG, RPS15AP17, RNF43, NCF1B, TUBD1, ALOX5, TASL, AC006042.8, PVRIG, SIGLEC7,
NKG7, AL049794.1, RFESD, AL132640.1, CTD-2370N5.3, PNRC2P1, ATP5MGP7, ZNF10, AL353662.1, RP11-76H14.2, ATP5MKP1, ST20, NAPSB, FDX1, DGKB, HIGD1AP3, KRT42P, RP11-283C24.2, FBXW10, RP11-277P12.6, RPL21P122, ZNF721, CNBD2, ATF7IP2, CIRSR,
CDKN2AIP, RPL21P24, SKAP1, RGS2, KCNK5, OR4F13P, TMPRSS11A, RPL5P28, PTPN22, C1DP3, GFI1, DEF6, CYCSP30, ZNF17, CCL8, RP11-147I3.1, MS4A6A, FAT2, RP11-159F24.2, B3GNT6, CRLF2, CXCR6, AC139085.2, CTXND1, TPRG1,
LDHBP1, GZMA, RP11-829H16.1, KLRC1, RP13-444K19.1, RP11-102M11.1, A1CF, RP13-198D9.4, RP11-480N24.4, CHN2, RPS19P1, SERPINB11, GS1-124K5.2, LAMTOR3P2, FFAR1, TTLL10, ZSWIM7, ITGB2, ILDR1, AC007679.4, HMGB1P19, RP11-820K3.3, C1DP4, H3P36, RASAL1,
FCGR1BP, RPS19P3, FOXH1, FXYD3, ZNF571, FUT3, FAM178B, FCF1P7, LYSMD2, PLA2G2C, EXD1, CALM1P2, RP5-1099D15.1, TBC1D27P, CCL5, CCL4L2, RP11-435P24.2, KLF3P1, RPL30P11, CTD-3105H18.5, FMO9P, CD96, RPS15AP1, SYTL3, RP11-709A23.2,
CEACAM4, HMGN2P9, CEP83, ZNF679, RPL37P1, ARL6IP1P2, MIOX, AC009362.2, CTD-2006C1.13, SMIM35, RP11-3K24.2, SH3GL3, RP11-420K14.1, RP11-174N3.4, RPL17P11, TMEM114, ZAR1L, SULT6B1, FRMD8P1, CD2, RPL39P28, CST5, AC004953.1, CTD-2309H9.4, RP3-477M7.5,
RP11-101E19.8, PNLIPP1, RP11-446P9.1, EFCAB14P1, RP1-273G13.2, KRT8P30, RPSAP73, BAAT, SUGT1P2, HIGD1AP14, RP11-190C22.1, GPR55, SYCP2, CCDC144CP, MED31, CLPS, RPL23AP38, RPS15AP18, CLNK, AC025750.5, CD48, RP11-325O24.5, RP11-156G14.6, CRYBB1, ZNF157,
FCGR1CP, GOLGA8F, SETP7, TRAJ4, AC068044.1, TMPRSS11CP, ITIH4, MRPL40P1, TRAV5, CTD-2200P10.3, AC074338.4, MTCO2P33, GARIN4, TMPOP1, LAIR2, BATF, RP11-589N15.1, AC007325.1, RP11-790I12.6, TRAJ32, RPL31P7, AOC1, H2BC2P, RPL37P2, OR10AA1P,
SMIM11P1, RP11-704M14.2, FADS2B, PTP4A1P5, RP11-618I10.3, CLEC12A, RP11-178C3.1, EIF4E2P2, AC006978.6, RP11-164O23.5, RP11-14K2.1, RPS29P12, EMX1, DPPA5P1, RP11-141C7.5, HSH2D, RP11-622A1.1, RP11-834C11.12, RP11-688D15.1, RP11-63A23.2, CYCSP1, RP5-1174J21.1, TERB1, RPL12P18, SSX5,
RP11-158I9.1, MYBPC2, RP5-828K20.1, RPS20P1, FOXE1, GPR132, NDUFB9P1, AC004920.2, RP11-791G16.5, CYCSP43, HMGB3P18, CTD-2057J6.2, GS1-115M3.4, C1DP1, PAEP, CTC-470C15.1, IFITM8P, HMGN2P34, RPL31P9, LGALS7B, AC093826.1, RP11-1217F2.1, C19orf38, DIRC3, TPSD1,
CYCSP44, RPL7P9, CTD-2647E9.1, RPL37P10, ASGR2, RP11-561N12.2, CTD-2509G16.1, FAM133CP, RPL34P27, AGGF1P6, ELOCP29, RP11-388B24.4, BARX1, SRRM1P3, RP11-331H13.1, WNT10A, FTLP17, RPL12P47, NEURL1, C1GALT1P1, KLF2P1, SLC7A5P1, GPATCH11P1, PRDX1P1, AC093142.2,
RP6-22P16.1, RP5-882O7.1, RUNX3, MRPS18CP4, RP11-114G11.3, SLC39A5, NDUFS5P3, TCHH, NT5C3A, NRN1L, BIK, CTD-2353N24.1, EIF1P1, CFAP210, TRBJ2-1, RP4-799P18.5, RPL13AP, RP5-875O13.6, SLC25A44, CT55, OR2T11, XCL1, SNTN, AC007390.4, JAML
